microRNA set: SPEM2
Species: Homo sapiens
Database: miEAA, miRTarBase mature

microRNAs (1):
- hsa-miR-335-5p
